Organism: Homo sapiens
Source: UniBind robust binding sites (part 12 of 12)
Method: ChIP-seq peaks with a well-placed motif match, within 1000 bases of a transcription start site; from most of the collection's experiments

Genes with a site, most supported first, continued:
GPR89P, LOC100131289, H3C10, H2BC16P, H2AC16, H1-5, ENSG00000291008, ENSG00000176933, ZSCAN31, ENSG00000289467, ENSG00000290051, COX8CP1, LINC00533, RPL13P, KRT18P1, RN7SL471P, OR2W1-AS1, OR10C1, LINC01015, ENSG00000232173, SNORD32B, RPL13AP, ZFP57, ZDHHC20P1, HLA-F,
ENSG00000225864, HLA-F-AS1, ENSG00000227758, ENSG00000273340, IFITM4P, ENSG00000176998, HLA-V, ENSG00000237042, HLA-G, HCG4P8, ENSG00000285799, ENSG00000231130, HLA-A, ENSG00000227766, HCG9, ENSG00000224312, HLA-J, ENSG00000237669, RNF39, TRIM10, TRIM15, TRIM39-RPP21, ENSG00000224486, AL662873.1, ENSG00000224936,
HLA-E, MIR877, ENSG00000228415, MDC1-AS1, AL662797.1, ENSG00000237923, ENSG00000237775, MIR4640, SFTA2, MUCL3, MUC22, HCG22, C6orf15, CDSN, PSORS1C2, POLR2LP1, AL662844.3, RPL3P2, MIR6891, RNU6-283P, ENSG00000230994, ZDHHC20P2, ENSG00000256851, ATP6V1G2, ATP6V1G2-DDX39B,
NFKBIL1, LTA, ENSG00000289406, TNF, LST1, NCR3, AIF1, ENSG00000289282, MIR6832, ENSG00000227198, LY6G5C, ENSG00000204422, ENSG00000255552, LY6G6D, SAPCD1, SLC44A4, EHMT2-AS1, ENSG00000244255, CFB, CYP21A1P, TNXB, RNA5SP206, ENSG00000286974, MIR6721, RNF5,
AGPAT1, AL662884.1, PBX2, NOTCH4, ENSG00000234515, HLA-DMB, AL645941.1, HLA-DOA, RPL32P1, HLA-DPA1, ENSG00000237398, ENSG00000230313, COL11A2, HSD17B8, ENSG00000225463, LINC03223, MIR6873, MIR6834, ENSG00000229596, ENSG00000228285, ENSG00000204188, LINC00336, MIR3934, IP6K3, ENSG00000287089,
MLN, ENSG00000271362, LINC01016, ENSG00000233183, KRT18P9, MIR6835, ENSG00000220583, PACSIN1, SPDEF, ENSG00000196114, ENSG00000286550, ENSG00000273870, ENSG00000217004, ENSG00000227154, AL033519.5, ENSG00000220734, CLPSL1, CLPS, LHFPL5, SLC26A8, PNPLA1, ETV7, ENSG00000224666, ENSG00000285888, ENSG00000287891,
PI16, FGD2, ENSG00000226976, ENSG00000286672, CMTR1, ENSG00000229559, MIR4462, ENSG00000279942, GLO1, KCNK16, ENSG00000218986, ENSG00000231276, DAAM2-AS1, ADCY10P1, AL031778.1, TREM2, TREML2, RNA5SP207, ENSG00000225690, TREM1, NCR2, MIR4641, ENSG00000231102, AL365205.4, ENSG00000223946,
PRPH2, PTCRA, RPL24P4, RN7SL403P, ENSG00000245261, SLC22A7, ENSG00000219222, ENSG00000220614, RPS2P28, ENSG00000226558, RPS2P29, LOC124900224, MRPS18A, AL136131.2, ENSG00000183239, CAPN11, ENSG00000272442, MIR4642, ENSG00000237530, ENSG00000286417, NUDT19P4, ENPP4, AL035701.1, ENPP5, ENSG00000229349,
RCAN2, TDRD6, TDRD6-AS1, PLA2G7, ENSG00000164393, TFAP2B, ENSG00000230204, MIR206, IL17F, ENSG00000218363, ENSG00000216775, MIR5685, NANOGP3, SACK1B, HMGCLL1, ENSG00000220666, ENSG00000218980, ENSG00000276576, ENSG00000216687, KHDRBS2, FKBP1C, ENSG00000218048, ENSG00000227706, AL713998.4, AL606923.2,
COL9A1, SLC25A6P6, NDUFAB1P1, AL589935.3, ENSG00000219575, KRT19P1, ENSG00000218732, ENSG00000232422, KCNQ5-AS1, ENSG00000234025, ENSG00000239626, SDCBP2P1, DPPA5, KHDC3L, OOEP, OOEP-AS1, ENSG00000290002, DDX43, CGAS, ENSG00000229862, ENSG00000289286, ENSG00000217178, MEI4, IRAK1BP1, LCAL1,
ENSG00000231533, LCA5, AL391840.3, ENSG00000218582, AL360157.1, SNAP91, ENSG00000237874, KRT18P64, RNU4-72P, HTR1E, GJB7, ENSG00000213204, CFAP206, ENSG00000220131, GABRR1, TUBB3P1, ANKRD6, LOC644269, GJA10, ENSG00000226455, MAP3K7, ENSG00000220908, ENSG00000220370, ENSG00000270484, ENSG00000289178,
ENSG00000233797, TSTD3P, PRDM13, MCHR2, MCHR2-AS1, LOC100420742, ENSG00000213177, ENSG00000218475, ENSG00000217120, R3HDM2P2, ENSG00000214428, PREP-AS1, RPL7AP35, ENSG00000200198, RNU6-527P, ENSG00000289433, OSTM1-AS1, NR2E1, RPL7P28, GPR6, ENSG00000286691, LOC105377940, ENSG00000213150, ENSG00000219329, Z97989.1,
FYN-DT, RFPL4B, KRT18P65, FEM1AP3, RNU6-1163P, ENSG00000236347, LINC02541, ENSG00000216723, ENSG00000186743, LOC100287430, ENSG00000285446, TRAPPC3L, CALHM5, ZUP1, VGLL2, ENSG00000287253, AL132671.1, ENSG00000169075, LOC100129422, ENSG00000286299, PRELID1P1, VIM2P, LOC100287856, ENSG00000227945, ENSG00000220884,
ARHGAP18, AL583803.1, MED23, ENPP3, LOC100421775, TARID, ENSG00000216753, AL355881.1, ENSG00000220378, Z84486.1, ENSG00000290029, ENSG00000213118, ENSG00000218772, LOC124900226, RPL7AP37, NHEG1, IL22RA2, OLIG3, ENSG00000216802, ECT2L, TXLNB, ENSG00000288714, ENSG00000236822, ENSG00000276680, LOC100131041,
GRM1, ADGB, ADGB-DT, ENSG00000228283, AL138916.2, YAP1P1, ENSG00000273997, AL359382.2, RNU6-1222P, AL513164.1, ENSG00000219487, AL031056.1, TAB2-AS1, SUMO4, LOC124901526, ENSG00000220848, NUP43, ENSG00000216906, RAET1G, RAET1L, RAET1M, PPP1R14C, PLEKHG1, AL450344.3, AL450344.1,
ESR1, AL078582.2, AL078582.1, AL357075.3, LOC100421330, MIR1202, ENSG00000285797, ENSG00000287092, ENSG00000289830, ENSG00000220347, ENSG00000213078, AL391863.2, SNX9-AS1, SYNJ2-IT1, AL139330.1, TULP4, CACYBPP3, ENSG00000213076, LOC124901449, ENSG00000226032, LOC112267968, FNDC1, FNDC1-IT1, RNU4ATAC18P, PNLDC1,
SLC22A2, SLC22A3, ENSG00000287656, LOC112267969, AL139393.2, ENSG00000217557, PACRG-AS2, PACRG-AS1, DKFZp451B082, AL031121.3, AL445307.1, LOC124901499, AL137005.1, Z97205.2, Z97205.1, ENSG00000288648, RNU6-730P, TBXT, LNCDAT, ENSG00000280991, LOC107986669, RPS6KA2-IT1, AL023775.2, ENSG00000235008, CCR6,
AL121935.1, AL121935.2, ENSG00000291286, GPR31, ENSG00000166984, ENSG00000216966, AL353747.2, LOC102724220, TTLL2, ENSG00000217447, AL356123.1, LINC02538, ENSG00000287594, LOC100422263, LOC441179, ENSG00000146521, AL009178.3, AL611929.1, AL606970.5, AL606970.2, ENSG00000234647, CTAGE13P, AL606970.1, AL138918.1, AL136099.1,
AL109924.4, BX322234.2, LINC00242, AL596442.4, LOC102724511, LOC105378153, ENSG00000288959, LOC154449, ENSG00000227508, AL008628.1, ENSG00000287883, LOC105375115, ENSG00000249852, ENSG00000248767, LOC442497, LOC116435278, AC188617.2, AC147651.3, PRKAR1B-AS2, ENSG00000273151, ENSG00000224079, AC091729.2, AC073094.1, AC093734.1, ENSG00000230444,
LOC105375303, MIR6836, ENSG00000230914, ENSG00000288792, CARD11, AC073316.2, SDK1-AS1, ENSG00000283991, PAPOLB, MMD2, ENSG00000288620, OR10AH1P, AC092171.2, MIR589, CCZ1, SNORA80D, RNU6-218P, RPSAP73, RPL31P34, GRID2IP, PMS2CL, RSPH10B2, ENSG00000273252, ENSG00000155070, FAM86LP,
CCNB2P1, NXPH1, LOC105375148, AC004936.1, AC004879.1, ENSG00000283117, SSBL5P, SCIN, LOC107986768, ENSG00000271253, AC005019.2, LINC02587, SOSTDC1, LRRC72, ENSG00000270593, FERD3L, AC003986.1, TMEM196, ITGB8-AS1, LOC124900239, ABCB5, AC002480.2, IL6-AS1, SNORD93, AC005082.1,
AC005082.2, ENSG00000232553, STK31, MIR148A, AC010719.1, AC010677.2, LINC03095, ENSG00000286507, ENSG00000213786, HOXA1, HOTAIRM1, ENSG00000276528, ENSG00000274396, ENSG00000274864, ENSG00000276771, ENSG00000277694, ENSG00000253552, HOXA4, HOXA-AS3, HOXA3, ENSG00000272801, ENSG00000273433, AC004080.4, HOXA9, HOXA10-AS,
MIR196B, ENSG00000273961, ENSG00000276496, ENSG00000277966, ENSG00000278334, ENSG00000278020, ENSG00000278592, AC004080.2, ENSG00000277469, ENSG00000278708, ENSG00000277553, AC004080.1, EVX1, EVX1-AS, ENSG00000213783, CHN2, AC004593.2, ENSG00000288973, AC007036.2, AC006027.1, ENSG00000290103, ENSG00000223419, INMT, INMT-MINDY4, ENSG00000250424,
GHRHR, ITPRID1, PPP1R17, AC018637.1, ENSG00000226468, ENSG00000232736, ENSG00000270889, AC083864.1, LOC101928618, AC007327.2, ENSG00000234457, NME8, TRGV9, ENSG00000225992, VPS41, ENSG00000236015, ENSG00000226220, LOC100422519, ENSG00000233225, AC010132.1, AC010132.4, RPL18AP10, ENSG00000241057, ENSG00000239556, AC004951.1,
LINC00957, ENSG00000285596, ENSG00000290758, DBNL, ENSG00000288746, MIR4649, MYL7, AC004847.1, MYO1G, SNORA9, SNORA5C, SNORA5A, ENSG00000290107, ENSG00000226838, ENSG00000235955, ENSG00000251378, SYSRN, AC023669.1, LOC730338, AC004870.4, SRSF8CP, LINC01447, LINC02902, PKD1L1, CDC14C,
VWC2, ZPBP, ENSG00000287521, RPL7L1P2, ENSG00000228897, ENSG00000227080, AC005999.2, POM121L12, EGFR-AS1, AC099681.3, ENSG00000237799, ENSG00000275875, ENSG00000273720, CICP12, ENSG00000235738, NUPR2, ENSG00000230191, AC092447.4, ENSG00000290193, LOC101928401, LOC100130849, ENSG00000229508, MIR3147HG, MIR3147, ENSG00000280225,
ENSG00000233962, ENSG00000236261, ENSG00000234085, ENSG00000227015, ENSG00000232161, ENSG00000230271, ENSG00000250923, ENSG00000223836, ENSG00000224653, ENSG00000237236, AC069285.2, ENSG00000233454, SAPCD2P4, PHKG1P1, ENSG00000226411, ENSG00000271466, ENSG00000235720, ENSG00000213645, ZNF722, AC115220.3, ZNF727, ENSG00000285544, ZNF736, ENSG00000232727, ZNF680,
ENSG00000286456, ENSG00000224669, ENSG00000224172, AC073349.5, LOC441239, ERV3-1, ENSG00000237026, ENSG00000277544, ZNF92, LINC03129, ENSG00000205596, ENSG00000249319, ENSG00000279785, ENSG00000244657, ENSG00000234500, ENSG00000232491, ENSG00000233383, RNA5SP231, LOC100967223, RPL7AP77, TRIM50, FKBP6, RNU6-1080P, AC005089.1, MLXIPL,
MIR4284, ENSG00000225969, TMEM270, AC099398.1, LAT2, RFC2, RNA5SP233, ENSG00000279005, GTF2IRD2, CASTOR2, RCC1L, CCL24, ENSG00000219039, SNORA14A, ENSG00000280388, RNU6-863P, ENSG00000213549, ENSG00000228829, ENSG00000290730, SSC4D, UPK3B, ENSG00000186704, DTX2P1-UPK3BP1-PMS2P11, UPK3BP1, AC004921.2,
ENSG00000281008, ENSG00000222024, AC003988.1, ENSG00000229436, ENSG00000279326, PCLO, RPL7P30, AC074183.1, ENSG00000280325, GRM3, ABCB4, STEAP4, AC000065.2, GNG11, COL1A2, ENSG00000230682, PPP1R9A-AS1, PON1, LOC107986822, DLX5, TAC1, OCM2, RN7SL478P, AC093799.1, AC004893.3,
ENSG00000284840, MYH16, ZBED8L, ENSG00000224448, TRIM4, AZGP1, AZGP1P1, LOC100128334, ZSCAN21, MIR25, MIR93, MIR106B, GAL3ST4, ENSG00000292277, PVRIG, PILRA, ENSG00000289690, ENSG00000289691, SPACDR, NYAP1, AC092849.3, SAP25, LRCH4, FBXO24, ACTL6B,
ZAN, MUC3A, MUC12, MUC12-AS1, MUC17, TRIM56, NAT16, DGAT2L7P, CLDN15, RNU6-1104P, ENSG00000288749, MYL10, ENSG00000278586, AC073517.1, POLR2J2, POLR2J2-UPK3BL1, RNU6-1136P, LRRC17, NFE4, ENSG00000236848, PMPCB, ENSG00000235354, SLC26A5, LHFPL3, ENSG00000243352,
RPL36P12, ENSG00000244490, EFCAB10-AS1, AC004917.1, ENSG00000250474, ENSG00000227968, LOC100421901, ENSG00000226965, ENSG00000287011, ENSG00000223646, ENSG00000225358, AC092590.1, ST7-AS2, WNT2, ASZ1, CFTR, LSM8, EIF3IP2, ENSG00000234927, ENSG00000227371, RPL18P4, PTPRZ1, AASS, ENSG00000234418, FEZF1-AS1,
ENSG00000228211, GCC1, PAX4, ENSG00000240579, MIR593, AC018635.2, ENSG00000281896, ENSG00000230715, ENSG00000229413, ENSG00000243679, IMP3P2, OPN1SW, SPMIP1, KCP, IRF5, ENSG00000241102, ENSG00000241573, ENSG00000230626, RNA5SP244, MIR96, MIR183, LINC03008, CPA5, MIR335, ENSG00000286214,
ENSG00000226045, ENSG00000229532, PLXNA4-AS2, ENSG00000223436, LOC100506937, LRGUK, AC083870.1, TMEM140, AC083862.2, AC009542.1, STRA8, ENSG00000290805, AC091736.1, FAM180A, AC015987.1, RNU6-223P, AC024084.1, RPL18P5, ENSG00000234352, ENSG00000231923, ENSG00000233951, ENSG00000214815, ENSG00000223721, TMEM213, RNU6-1272P,
ENSG00000239254, RNU6-206P, CLEC2L, PARP12, RNU1-58P, ENSG00000270512, ENSG00000241661, RAB19, ENSG00000103200, MKRN1, RN7SL771P, NDUFB10P2, AC005692.3, AC073878.2, TAS2R5, MGAM2, ENSG00000290605, TRBV7-1, TRBV6-3, TRBV6-4, ENSG00000239944, TRBV10-1, TRBV10-2, TRBV6-6, TRBV7-5,
TRBV6-7, TRBV5-7, TRBV13, WBP1LP1, TRBC1, TRBJ2-1, TRBJ2-2, TRBJ2-2P, TRBJ2-3, TRBJ2-4, TRBJ2-5, TRBJ2-6, TRBJ2-7, TRBC2, TRBV30, ENSG00000289938, EPHB6, AC245427.1, TRPV6, ENSG00000179420, ENSG00000290761, FAM131B, EPHA1, TAS2R62P, OR2R1P,
OR2F2, ENSG00000226592, ENSG00000280144, DUTP3, LOC105375556, RN7SL72P, AC006974.1, ENSG00000213209, RNY4, RNY1, GHET1, ENSG00000239719, ENSG00000271664, ENSG00000244560, LOC101928733, ZNF777, ZNF467, AC004877.1, AC093458.1, ENSG00000279536, AC092666.1, AC005586.2, RARRES2, ENSG00000284048, LINC00996,
GIMAP8, GIMAP5, TMEM176A, TMEM176B, NOS3, ATG9B, AC010973.2, H2BK1, MIR671, ENSG00000272661, NUB1, ENSG00000241456, RN7SL76P, ENSG00000240132, RNU6-604P, YBX1P4, CCT8L1P, LOC124900247, ENSG00000214003, LINC01287, AC005998.1, LOC101929998, ENSG00000236408, ENSG00000214106, AC093726.2,
ENSG00000201066, ENSG00000217825, ENSG00000278998, ENSG00000289248, LOC105375589, AC008060.2, SHH, LOC389602, LOC124901789, ENSG00000270584, LINC00244, AC006357.1, ENSG00000229365, RPS27AP12, ENSG00000236018, ENSG00000224629, AC004975.2, LOC101927914, AC006372.2, ENSG00000280266, LOC105375614, ENSG00000233038, AC011899.3, ENSG00000285821, ENSG00000231980,
MIR595, ENSG00000225365, LINC00689, VIPR2, AC007269.1, ENSG00000229435, ENSG00000288985, FAM87A, ENSG00000279852, AC100797.1, AC026950.2, AC129915.3, LOC286083, AF067845.1, AF067845.4, DLGAP2-AS1, MIR596, LOC105377779, AC019257.9, KBTBD11-AS1, AC019257.2, ENSG00000289473, AC245164.1, MYOM2, MIR7160,
ENSG00000289036, LINC03021, ENSG00000253853, CSMD1, AC079054.1, AC018398.1, MIR8055, LOC124901872, DEFB1, AF233439.2, DEFA8P, DEFA9P, FAM90A12, ENSG00000284603, ENSG00000284606, ENSG00000253981, LOC105379224, RN7SL178P, AC087269.3, CLDN23, PPP1R3B-AS1, AC023385.1, LINC03022, AC104964.2, RP1L1,
C8orf74, AF131215.4, AF131215.2, SLC35G5, FAM167A-AS1, RNU6-1084P, AF131216.5, BLK, LOC105379242, ENSG00000227203, AC107918.5, AC107918.6, DEFB136, DEFB135, ENSG00000284610, ENSG00000290829, ENSG00000255052, ALG1L11P, ENSG00000250794, VPS51P19, MIR5692A2, PPM1AP1, AP006248.6, MIR548V, AC124069.1,
RNA5SP256, SLC18A1, RNU6-892P, AC015468.3, AC021613.1, ENSG00000280215, DOK2, FGF17, HRURF, SFTPC, PHYHIP, PIWIL2, ENSG00000254064, AC087854.1, ENSG00000248235, AC105046.1, PEBP4-AS1, PEBP4, TNFRSF10C, TNFRSF10D, AC100861.2, ENSG00000253483, LOC105379327, ENSG00000289461, ENSG00000254002,
ENSG00000253535, ADRA1A, ENSG00000275115, ENSG00000215288, AC090150.2, MIR6842, CHRNA2, ENSG00000234770, ENSG00000253560, ESCO2, MIR4287, ENSG00000253290, ENSG00000253615, PNOC, AC021678.2, AC025871.2, AC108449.3, LOC101929470, ENSG00000254013, AC090820.2, RBPMS-AS1, ENSG00000229211, RN7SL457P, RPL10AP3, ENSG00000286693,
ENSG00000254309, ENSG00000254320, AC091182.2, AC137579.2, AC137579.1, ENSG00000253181, GOT1L1, ADRB3, ENSG00000285880, AP006545.1, AC087623.1, AC069120.1, ADAM5, ADAM3A, ENSG00000254067, ADAM18, ADAM2, LOC100420944, LOC105379388, AC104393.1, ENSG00000253396, KRT18P37, GINS4, AC009630.4, AC113133.1,
MIR486-1, MIR486-2, ENSG00000253135, ENSG00000254198, ENSG00000253884, ENSG00000255166, POTEA, ENSG00000253319, CYP4F44P, ENSG00000254145, ENSG00000276685, AC091163.1, RNU6-819P, ENSG00000254348, ATP6V1G1P2, ENSG00000248347, ENSG00000253817, ENSG00000215177, RNA5SP531, ENSG00000224594, LOC101929268, AC022915.3, CLXN, ENSG00000286878, ENSG00000233109,
AC044893.2, ENSG00000199640, LOC100422267, BRIX1P1, PXDNL, AC103769.1, ST18, OPRK1, AC022034.3, AC113194.1, ENSG00000253840, ENSG00000274310, SBF1P1, SNORA1B, RN7SL798P, ENSG00000236814, MOS, ENSG00000254216, SDR16C5, ENSG00000253541, AC013644.1, LOC286177, LOC101929488, ENSG00000250031, LOC124900267,
AC087664.1, ENSG00000253879, CA8, ENSG00000226301, AC068389.2, AC113143.3, AC022182.2, C1GALT1P3, ENSG00000237810, ENSG00000253975, MIR124-2HG, ENSG00000285655, ADHFE1, ENSG00000285791, AC009879.4, VXN, MCMDC2, PPP1R42, CPA6, C8orf34-AS1, AC021785.1, SULF1, LOC100288097, ENSG00000247570, PRDM14,
KCNB2, TERF1, AC022893.1, SBSPON, AC111149.1, ENSG00000254105, RN7SL760P, CASC9, ENSG00000254023, ENSG00000270866, LINC01109, LINC01111, ZFHX4-AS1, AC062004.1, PKIA-AS1, ZC2HC1A, ENSG00000286675, RPL3P9, LOC101927040, LOC124901966, AC009686.2, RPL13AP18, AC034114.2, RN7SL107P, LOC105375924,
ENSG00000290914, LINC01419, RBIS, CA13, ENSG00000258256, CA3, ENSG00000254380, PSKH2, ENSG00000233915, ENSG00000250962, COX6B1P6, RNU6-925P, CALB1, ENSG00000253799, ENSG00000254182, ENSG00000229182, AC104211.4, AC084346.1, ENSG00000275386, CDH17, ENSG00000261437, ESRP1, DPY19L4, AC087752.4, MIR3150BHG,
MIR3150A, MIR3150B, AC068189.1, LINC01298, ENSG00000253945, ENSG00000253105, RPS2P33, ERICH5, AP003355.2, ENSG00000253415, MRPL57P7, VPS13B, VPS13B-DT, ENSG00000235683, SPAG1, LOC124901990, RN7SL685P, ENSG00000253355, ENSG00000202360, AP001330.5, AP001330.1, GRHL2, ENSG00000250684, ENSG00000253385, DCSTAMP,
DPYS, ENSG00000240271, SLC16A14P1, ABRA, ANGPT1, AURKBP1, AC087620.1, PKHD1L1, KCNV1, AC027451.1, LINC01608, SLC30A8, MAL2, ENSG00000279347, AC016405.1, MIR4663, ENSG00000243498, RNU6-875P, ENSG00000254388, AC090753.1, AC100871.2, ENSG00000250727, ENSG00000253885, ENSG00000237586, MRS2P1,
ZNF572, WASHC5-AS1, ENSG00000253111, ENSG00000253841, LOC105375754, CASC11, ENSG00000224110, TMEM71, TG, CCN4, ENSG00000289316, ENSG00000225259, LOC124900268, MTND2P7, LOC101927845, LINC02055, AC105213.1, ENSG00000275078, C8orf17, ENSG00000279766, ENSG00000280326, ENSG00000253266, ENSG00000280035, ENSG00000254197, AC011676.4,
AC100803.3, LOC124900270, MIR1302-7, MIR4472-1, ENSG00000289338, ENSG00000289477, LYPD2, ENSG00000253196, SLURP2, LY6D, AC083841.2, GML, AC083841.3, ENSG00000253421, CYP11B1, CYP11B2, ENSG00000291308, LY6S, LY6H, LINC02990, AC067930.3, GSDMD, LOC100310756, ENSG00000255050, NAPRT,
ENSG00000279605, AC067930.1, ENSG00000254812, ZNF623, ENSG00000181097, AC105219.3, SACK1H, IQANK1, MIR4664, ENSG00000254973, MIR937, SPATC1, MIR6846, SCX, AC233992.1, SCRT1, CATSPERQ, ENSG00000232600, TMEM276-ZFTRAF1, TMEM276, FOXH1, ENSG00000255182, GPT, AC084125.3, AF186192.1,
ENSG00000290885, ENSG00000255085, AF186192.3, PGM5P3-AS1, ENSG00000284986, ENSG00000231808, FOXD4, DOCK8, DOCK8-AS1, RNU6-1327P, DMRT1, AL358976.2, ENSG00000281769, DMRT2, GPS2P1, LINC01231, AL137071.1, ECM1P1, KLF4P1, ENSG00000234534, ENSG00000236567, IGHEP2, ENSG00000214190, RN7SL123P, AL354707.1,
ENSG00000256968, ACTG1P14, AL354694.1, PTPRD-AS1, ENSG00000265735, AKAP8P1, LURAP1L, ENSG00000223672, PES1P2, RPL7AP47, NFIB-AS1, ENSG00000289969, AL137017.1, ENSG00000237137, FREM1, AL512643.2, ENSG00000215237, ENSG00000291185, TTC39B, ENSG00000278754, ENSG00000231376, RPS29P33, RN7SKP258, RRAGA, AL391834.1,
HACD4, H3P30, TUBB8P1, ENSG00000224854, ENSG00000277653, LINC01239, AL451123.2, AL360014.1, ENSG00000229060, ENSG00000230097, ENSG00000280683, ENSG00000239792, KRT18P66, KRT18P36, ENSG00000232203, ENSG00000225347, DFFBP1, ENSG00000225693, RNU4ATAC15P, AQP7, MIR6851, ENSG00000225123, ENSG00000234373, CYP4F26P, TRBV20OR9-2,
TRBV21OR9-2, TRBV23OR9-2, TRBV24OR9-2, PTENP1, PTENP1-AS, TUBB4BP2, ENSG00000239392, ENSG00000229207, SPMIP6, ENSG00000230729, CCL27, CCL19, ENSG00000288583, CCL21, AL589645.1, AL355377.4, ATP8B5P, CIMIP2B, ENSG00000227852, LOC101926948, SIT1, MIR6852, GBA2, RGP1, MSMP,
AL133410.2, SPAG8, FAM221B, ENSG00000285645, OR13E1P, OR13J1, HRCT1, SPAAR, ENSG00000225639, ENSG00000290538, LOC105376030, MIR4540, MIR4476, ENSG00000187988, DCAF10, ENSG00000232454, ENSG00000176007, ENSG00000243085, ENSG00000237557, ENSG00000237846, ENSG00000183148, BX664727.3, ENSG00000291287, ENSG00000276868, BX255923.1,
PGM5P2, LINC03025, RNA5SP530, LOC105376060, ENSG00000276412, FKBP4P6, ENSG00000273900, ENSG00000275144, ENSG00000277598, ENSG00000231454, ENSG00000237451, ENSG00000234042, AL772155.1, RNA5SP284, FLJ43315, ENSG00000288694, ENSG00000235832, LOC105379444, ZNG1E, ENSG00000276386, RBM17P2, PIP5K1B, PRKACG, ENTREP1, AL355140.1,
CFAP95, CFAP95-DT, ENSG00000289163, C9orf57, ENSG00000286823, GDA, ENSG00000225947, TMC1, DPP3P2, AGAP1P2, ENSG00000231137, ENSG00000233457, ASS1P3, KRT18P24, ENSG00000186940, NPAP1P4, ENSG00000237072, LOC124900283, ENSG00000267559, ENSG00000290551, SPATA31B1P, RPS2P34, AL162726.1, LOC442427, FRMD3-AS1,
GKAP1, LOC124900638, ENSG00000235298, ENSG00000213711, AL161447.2, TUT7, CDC20P1, ENSG00000224887, ENSG00000277357, ENSG00000234575, ENSG00000214888, ENSG00000290882, SPATA31E1, ENSG00000238110, ENSG00000204429, MIR3153, LOC124902324, BX470209.1, LOC101927847, MIR4290, IL6RP1, ENSG00000279503, LINC01501, SYK, LOC105379829,
AL158071.4, LINC00484, HSPE1P22, ENSG00000275756, ENSG00000234537, ENSG00000225511, ENSG00000290644, BEND3P2, PRSS47P, ENSG00000290645, AL157827.2, EEF1DP2, ENSG00000226668, ENSG00000291169, SNX18P2, ALOX15P2, FGD3, LOC101928014, MIR4291, ENSG00000286203, FBP2, FBP1, ENSG00000224764, MIR23B, AL354893.2,
ENSG00000223849, ATMINP1, ENSG00000229345, AL354861.2, AL354861.3, ENSG00000225194, LOC158434, HSD17B3-AS1, SLC35D2-HSD17B3, YRDCP2, ENSG00000197214, GAS2L1P2, ENSG00000213612, ENSG00000277103, ENSG00000228957, KRT18P13, PTCSC2, ENSG00000224001, GABBR2, LOC105376174, ENSG00000277465, ENSG00000234709, RN7SL75P, MSANTD3-TMEFF1, ACTG1P19,
PPP3R2, ENSG00000289079, LINC03094, LOC100128906, ABCA1, AL359182.1, RALGAPA1P1, ENSG00000228948, ENSG00000169253, ACTL7A, ENSG00000213539, PALM2AKAP2-AS1, C9orf152, SHOC1, ENSG00000224067, SLC46A2, ENSG00000285370, RNF183, BSPRY, HDHD3, ENSG00000237073, ENSG00000282897, AMBP, KIF12, ENSG00000271214,
TEX53, AL137024.1, ENSG00000234782, BRINP1, GSN-AS1, RN7SL187P, AL357936.1, PTGS1, AL162424.1, AL359636.2, OR5C1, OR1K1, PDCL, KRT18P67, ZBTB26, ENSG00000237336, AL162724.1, PSMB7, ADGRD2, ENSG00000231744, ENSG00000236643, RNU4-82P, ENSG00000227845, ENSG00000287782, AL589923.1,
ENSG00000253079, AL161908.2, AL445222.1, AL162426.1, MIR3911, CFAP157, AL360268.2, ENSG00000234771, LCN2, AL359091.4, TMSB4XP4, MIR219A2HG, AL359091.5, ODF2-AS1, VTI1BP4, ENSG00000251184, AL592211.1, DOLPP1, AL592211.2, AL158151.2, ENSG00000224307, AL353803.5, LINC01503, AL391056.2, PRRX2-AS1,
ENSG00000224988, GPR107, ENSG00000289226, RN7SL665P, MIR6856, LOC124900284, AIF1L, RNU6-881P, AL157938.2, ENSG00000226987, ENSG00000288841, SNORD62A, SNORD62B, AL358781.1, ENSG00000230289, NTNG2, SETX, CEL, CELP, ENSG00000290769, GBGT1, ENSG00000285245, OBP2B, LCN1P1, ENSG00000204031,
MYMK, DBH-AS1, LOC101928384, AL669970.3, ENSG00000204011, LOC124902301, MIR3689D2, MIR3689B, MIR3689F, MIR3689E, FCN2, LOC105376314, SOCS5P2, PPP1R26-AS1, OBP2A, PAEP, LINC01502, LOC102723971, LCN9, SOHLH1, CR392000.2, MIR4673, LCN10, LCN6, MIR6722,
LCN8, ENSG00000224662, ENSG00000213212, MIR4292, AL807752.5, ENSG00000198454, PTGDS, ENSG00000284341, CLIC3, FUT7, ENSG00000279073, AL807752.2, AL807752.3, LOC124902338, TMEM203, NDOR1, STPG3, MIR7114, ENSG00000233998, ENSG00000255585, MIR602, ENSG00000278130, ENSG00000228572, PLCXD1, AL732314.4,
FABP5P13, KRT18P53, ENSG00000185960, MIR3690, LINC00106, ENSG00000236017, P2RY8, ENSG00000289620, ENSG00000223511, ENSG00000223571, XG, ENSG00000228459, ZNF839P4, FAM9A, FAM9B, HMGN1P33, ENSG00000278218, FRMPD4, FAM9C, EGFL6, ENSG00000279413, CA5B, ENSG00000289237, MAGEB17, ENSG00000238178,
ENSG00000227873, ENSG00000225066, ADGRG2, PHEX, ENSG00000289084, ENSG00000289472, DCAF8L2, TAB3, FAM47B, CFAP47, ENSG00000235510, ENSG00000223723, ENSG00000241607, ENSG00000234355, LANCL3, MIR1587, ENSG00000289122, ENSG00000288856, MPC1L, AC092473.2, ENSG00000237661, ENSG00000226641, PINCR, EFHC2, FUNDC1,
SLC9A7, ENSG00000288759, ARAF, ENSG00000289890, ENSG00000283743, CXXC1P1, AC231533.1, GATA1, ERAS, PCSK1N, GRIPAP1, FOXP3, GAGE10, GAGE12B, PAGE1, PAGE4, ENSG00000225957, ENSG00000231593, XAGE3, GPR173, ENSG00000231340, IQSEC2, TRO, PAGE2B, PAGE5,
MAGEH1, MIR4536-2, MIR4536-1, LINC01278, ARHGEF9, LOC128031833, EDA2R, OPHN1, OTUD6A, IGBP1, DLG3-AS1, NLGN3, INGX, GCNA, CXCR3, LOC100129291, ENSG00000237265, CXorf49C, LOC100289206, ENSG00000196933, ENSG00000230146, ENSG00000277577, ENSG00000291306, SLC16A2, ABCB7,
ZDHHC15, MAGEE1, FGF16, LOC124900504, ENSG00000073905, HDX, PCDH19, XKRX, ENSG00000231643, ENSG00000228275, TMSB15A, GPRASP1, ENSG00000223546, TCEAL9, FAM199X, DNAAF6, NUP62CL, COL4A5, COL4A6, KCNE5, TRPC5, RTL4, LHFPL1, AMOT, HTR2C,
ENSG00000236080, RBMXL3, CT47C1, KIAA1210, ENSG00000282933, RHOXF1P1, ENSG00000101883, GLUD2, ENSG00000237331, RNU6-122P, TEX13D, ENSG00000213489, DCAF12L1, SMARCA1, LOC105373334, XPNPEP2, SASH3, AL023653.1, RNU6-1130P, ENSG00000238188, ARHGAP36, LINC01201, IGSF1, ENSG00000241418, MIR503,
ENSG00000223749, MIR424, MOSPD1, LINC02243, SMIM10L2B, ENSG00000236491, CROCCP1, ENSG00000237833, SNORD61, GPR101, MCF2, MAGEC1, AFF2, AC002368.1, ENSG00000242520, KRT8P8, GABRQ, CSAG1, MAGEA12, CSAG4, PNMA5, ENSG00000234200, PNMA6F, ENSG00000232249, PNMA6E,
ENSG00000224963, KRT18P48, RN7SL687P, PLXNB3, SRPK3, L1CAM-AS1, GDI1, ENSG00000288258, ENSG00000235991, CLIC2, ENSG00000270726, RPS4Y1, AC006040.1, ZFY, AC006157.1, TBL1Y, AMELY, ENSG00000275280, ENSG00000275866, ENSG00000273731, FAM197Y6, ENSG00000286173, ENSG00000231436, DUX4L16, DUX4L17,
DUX4L18, DUX4L19, GYG2P1, UTY, ENSG00000241859, NLGN4Y, ENSG00000236615, ENSG00000290954

Transcription factor: MYCN (MYCN proto-oncogene, bHLH transcription factor)
